# RNA polymerase II, holoenzyme (GO:0016591)

Organism: Mus musculus
Source: miEAA, GO Annotations indirect mature

microRNAs (18):
mmu-miR-186-5p, mmu-miR-27b-3p, mmu-miR-5127, mmu-miR-1971, mmu-miR-129-5p, mmu-miR-3110-5p, mmu-miR-669b-5p, mmu-miR-5125, mmu-miR-15a-5p, mmu-miR-27a-3p, mmu-miR-218-5p, mmu-miR-673-5p, mmu-miR-3471, mmu-miR-5101, mmu-miR-3470b, mmu-miR-150-5p, mmu-miR-139-5p, mmu-miR-1981-5p
